Compound: OCTANOL
Species: Homo sapiens
Database: DGIdb

Targets (21):
- GJA1 (gap junction protein alpha 1): inhibitor; GuideToPharmacology
- GJA10 (gap junction protein alpha 10): inhibitor; GuideToPharmacology
- GJA3 (gap junction protein alpha 3): inhibitor; GuideToPharmacology
- GJA4 (gap junction protein alpha 4): inhibitor; GuideToPharmacology
- GJA5 (gap junction protein alpha 5): inhibitor; GuideToPharmacology
- GJA8 (gap junction protein alpha 8): inhibitor; GuideToPharmacology
- GJA9 (gap junction protein alpha 9): inhibitor; GuideToPharmacology
- GJB1 (gap junction protein beta 1): inhibitor; GuideToPharmacology
- GJB2 (gap junction protein beta 2): inhibitor; GuideToPharmacology
- GJB3 (gap junction protein beta 3): inhibitor; GuideToPharmacology
- GJB4 (gap junction protein beta 4): inhibitor; GuideToPharmacology
- GJB5 (gap junction protein beta 5): inhibitor; GuideToPharmacology
- GJB6 (gap junction protein beta 6): inhibitor; GuideToPharmacology
- GJB7 (gap junction protein beta 7): inhibitor; GuideToPharmacology
- GJC1 (gap junction protein gamma 1): inhibitor; GuideToPharmacology
- GJC2 (gap junction protein gamma 2): inhibitor; GuideToPharmacology
- GJC3 (gap junction protein gamma 3): inhibitor; GuideToPharmacology
- GJD2 (gap junction protein delta 2): inhibitor; GuideToPharmacology
- GJD3 (gap junction protein delta 3): inhibitor; GuideToPharmacology
- GJD4 (gap junction protein delta 4): inhibitor; GuideToPharmacology
- GJE1 (gap junction protein epsilon 1): inhibitor; GuideToPharmacology
